Organism: Gallus gallus
Source: Gene Ontology annotations
Aspect: biological process
Evidence codes: IEA electronic annotation

Genes annotated directly (2):
- UGGT1 (UDP-glucose glycoprotein glucosyltransferase 1): involved in, IEA
- UGGT2 (UDP-glucose glycoprotein glucosyltransferase 2): involved in, IEA

GO term: UDP-glucosylation
The covalent attachment of a UDP-glucose residue to a substrate molecule.
Identifier: GO:0097359
Parent terms: is a UDP-alpha-D-glucose metabolic process
